PMC7553275-ppat.1008851.s008.xlsx-UP Expec Genes overlap-Common To Duodenum And Jejunum
Homo sapiens, Enrichr library Rummagene signatures

Study: PMC7553275
Set type: gene sets mined from supplementary tables of open-access papers
Resource: https://rummagene.com/

Labelled up (294):
TCIM, ONECUT2, MT-ND4L, CDKN1A, MT-ATP6, YWHAG, UBALD2, COQ10B, CD81, GOLPH3, BIK, SH3RF1, TNFRSF21, TMEM41B, TSPYL2, ALOX15B, HTR1D, H1-0, RIOK3, TICAM1, EFNA1, CDKN1C, SLC35A3, OTUD3, CLDN4,
FGFBP1, AZGP1, DCAF15, SMG7, NUDT4, RPS28, ETS2, PRR14, CCSER2, SMAD2, PHF1, MICB, H1-10, DAPK3, NRM, ZFAND5, GAD1, CDK2, YJU2B, MT-ATP8, KLK1, KRT17, ZNF394, PPP1R15B, STYX,
CREB5, YPEL3, SH2B3, PER1, HPCAL1, RBPJ, NFKBIZ, TMED7, H1-3, ACBD3, RNF11, RAB6D, SIK1, PLEK2, TMED7-TICAM2, AEBP2, CD70, MAPRE3, EDC3, SOCS3, SEC24B, PSAPL1, VAMP2, SLC2A1, TOP1,
HECA, FOXA3, TM6SF2, ZYX, TNS4, CHMP1B, SNX16, RELA, RNF126, YY1AP1, ADNP2, RAB6A, BNIP3, SAP30BP, PMF1, MEX3C, ELF3, SYT8, DUSP4, HERPUD1, CEBPB, CPEB4, MUC1, DCUN1D3, RNF223,
CPEB2, SRRM1, IDS, RALGDS, SEC24A, SIPA1, ARMH1, FSTL3, ERBIN, KCNK5, SLC3A2, OXSR1, FOXO3, DUSP6, CTH, RAPH1, RHOG, CKB, RBM7, NAB1, LNX2, RYBP, SPPL3, GCH1, EID3,
CCNG2, CYSRT1, KLF3, SIRT6, ITPKC, SUDS3, ARF1, VASP, KLF5, CALCOCO1, MT-ND4, PELI2, MICA, HEG1, IRF6, TMEM74B, STRN3, BRI3, JMJD6, ZBTB43, MB21D2, PTGS2, TMEM238L, IFRD1, CCL22,
DENND6A, SERPINE1, FBXW7, TNFRSF1A, EOLA2, SLFN13, PLEKHA4, PRSS22, MYZAP, SDCBP2, OTUB1, EEIG1, RBPMS, PABIR1, CCNI, DUSP1, MMP25, ATXN2, BCL10, PPP1R18, KRT16, ZBTB21, ZMYM5, GRINA, MT-ND3,
ALDH1A3, FEM1B, FOSL1, PPP2CA, H2BC5, VEGFB, MZT2A, NR1D1, ODC1, ISG15, PPP4R2, RAB14, GCOM1, GADD45B, GRPEL2, MT-CYB, NR1H2, STAU1, LDLR, AXIN2, SEMA7A, UBQLN1, HMG20B, PRRC2C, CRY2,
TMEM150B, BATF2, TSC22D2, TMUB1, SH3BP2, CLK3, NHLRC2, MTMR10, SMIM5, EOLA1, MZT2B, CDC42EP5, STXBP2, HBEGF, SOS1, RAP2C, SKIL, RAB6C, TGFB1, FEM1C, GON4L, PLCXD1, PICALM, EPHA2, RCOR1,
SLFN11, JUND, YWHAZ, EAF1, UGCG, ARHGAP17, NDEL1, SUZ12, USP12, TCEA2, CDC25B, WBP2, RRAGC, PDE9A, GAN, FAM107B, IER2, KBTBD2, SERTAD3, BAIAP2L1, SIAH1, PXDC1, PTP4A1, REC8, MDM4,
CTDNEP1, INSIG1, TMBIM1, ABI3BP, PARL, OVOL1, SLC20A1, FOS, RLIM, PPP3R1, SPOCD1, OPTN, SEC24D, H3-3A, PMF1-BGLAP, CTNND1, SHOC2, SULT2B1, MSANTD3, RRAGD, NOL4L, ACSL4, TGIF2, BTG2, SLK,
WNT4, CDC34, H3-5, BMF, NRARP, NPC1, RAB21, CHMP2B, TJAP1, RAI14, DDIT3, STX4, SMOX, IL20, OSER1, ID3, POLR2M, CPEB3, SMNDC1
